Decreased Circulating Follicle Stimulating Hormone Level MP:0002790
Mus musculus, Enrichr library MGI Mammalian Phenotype Level 4 2024

Set type: genes associated with a phenotype
Resource: http://www.informatics.jax.org/

Genes (27):
Ar, Cdk4, Cga, Chd7, Foxn1, Fshb, Gnrh1, Gnrhr, Inha, Jund, Kiss1, Kiss1r, Lep, Lhcgr, Lin28a, Nhlh2, Nos1, Npepps, Ntrk2, Ggt1, Prop1, Sirt1, Six6, Tac2, Tacr3,
Usp26, Vip
